# long-chain fatty aldehyde dehydrogenase (NAD+) activity

Organism: Mus musculus
Source: Gene Ontology annotations
Aspect: molecular function
Evidence codes: IEA electronic annotation; ISO sequence orthology; ISS sequence or structural similarity

Catalysis of the reaction: a long-chain fatty aldehyde + H2O + NAD+ = a long-chain fatty acid + 2 H+ + NADH.

Genes annotated directly (1):
- Aldh3a2 (aldehyde dehydrogenase family 3, subfamily A2): enables, ISS; IEA; ISO

Genes annotated directly: enables, IEA (5):
Aldh3b1, Adh4, Aldh3b2, Adh5, Aldh3b3

Identifier: GO:0050061
Synonyms: long-chain-aldehyde dehydrogenase activity
Parent terms: is a fatty aldehyde dehydrogenase (NAD+) activity
